# Toll binding

Organism: Rattus norvegicus
Source: Gene Ontology annotations
Aspect: molecular function
Evidence codes: IDA direct assay

Binding to a Toll protein, a transmembrane receptor.

Genes annotated directly (1):
- Myd88 (MYD88, innate immune signal transduction adaptor): enables, IDA PMID:14962484

Identifier: GO:0005121
Synonyms: Tl binding; Toll receptor binding
Parent terms: is a signaling receptor binding
